Steinernema glaseri: curated Gene Ontology annotations
Source: UniProt-GOA
Evidence codes: IDA direct assay

phosphopyruvate hydratase activity (molecular function, GO:0004634)
- enol (Enolase): enables, IDA PMID:22750626
